# ZNF576

Organism: Homo sapiens
Source: miEAA, miRTarBase mature

microRNAs (23):
hsa-miR-100-3p, hsa-miR-125a-3p, hsa-miR-204-5p, hsa-miR-211-5p, hsa-miR-3136-5p, hsa-miR-3663-5p, hsa-miR-371a-5p, hsa-miR-371b-5p, hsa-miR-372-5p, hsa-miR-373-5p, hsa-miR-378a-5p, hsa-miR-3934-5p, hsa-miR-4439, hsa-miR-6131, hsa-miR-616-5p, hsa-miR-640, hsa-miR-6790-3p, hsa-miR-6821-3p, hsa-miR-6832-3p, hsa-miR-6843-3p, hsa-miR-6848-3p, hsa-miR-764, hsa-miR-943
